Gene set: GOBP_NEGATIVE_REGULATION_OF_TYPE_B_PANCREATIC_CELL_APOPTOTIC_PROCESS
Species: Homo sapiens
Database: MSigDB 2026.2.Hs, GO biological process
Description: negative regulation of type B pancreatic cell apoptotic process
Exact source: GO:2000675

Members (6):
- CARTPT (CART prepropeptide)
- CAST (calpastatin)
- NEUROD1 (neuronal differentiation 1)
- SRSF6 (serine and arginine rich splicing factor 6)
- TCF7L2 (transcription factor 7 like 2)
- WFS1 (wolframin ER transmembrane glycoprotein)
